# positive regulation of type I interferon production

Organism: Canis lupus familiaris
Source: Gene Ontology annotations
Aspect: biological process
Evidence codes: IBA biological aspect of ancestor; IEA electronic annotation; ISS sequence or structural similarity

Any process that activates or increases the frequency, rate, or extent of type I interferon production. Type I interferons include the interferon-alpha, beta, delta, episilon, zeta, kappa, tau, and omega gene families.

Genes annotated directly (1):
- GAPDH (glyceraldehyde-3-phosphate dehydrogenase): involved in, ISS

Genes annotated directly: involved in, IEA (15):
DHX33 DHX58 GSK3B IRAK1 IRF1 IRF3 MAVS MYD88 PBLD PLCG2 SYK TANK TRAF3IP3 TRIM28 ZC3HAV1

Genes annotated directly: involved in, IBA; IEA (5):
IKBKE, TICAM1, CGAS, TICAM2, ZCCHC3

Further genes annotated to more specific terms (27):
PTPN22, HSPD1, OAS1, TLR3, OAS3, POLR3B, TBK1, POLR3D, RIOK3, DHX9, TLR4, HMGB2, NMBR, TOMM70, TRIM65, POLR3F, POLR3A, SETD2, ISG15, HSP90AA1, TLR9, POLR3C, DHX36, TLR8, CHUK,
OAS2, DHX35

Identifier: GO:0032481
Synonyms: positive regulation of type I IFN production; up regulation of type I interferon production; up-regulation of type I interferon production; upregulation of type I interferon production
Parent terms: is a positive regulation of cytokine production; is a regulation of type I interferon production
Regulates: positively regulates type I interferon production
Child terms with annotated genes: positive regulation of interferon-alpha production (13); positive regulation of interferon-beta production (25)
